Organism: Sus scrofa
Source: Gene Ontology annotations
Aspect: biological process
Evidence codes: IEA electronic annotation

Genes annotated directly (1):
- TMED10 (transmembrane p24 trafficking protein 10): involved in, IEA

GO term: protein localization to ERGIC
A process in which a protein is transported to, or maintained in, a location within the endoplasmic reticulum-Golgi intermediate compartment (ERGIC).
Identifier: GO:0106272
Parent terms: is a protein localization to Golgi apparatus
